Gefitinib
Homo sapiens, Harmonizome dataset DrugBank Drug Targets

Link: http://www.drugbank.ca/drugs/DB00317
Set type: drug
Association: protein-drug associations by manual literature curation
Measurement: association by literature curation

Genes (11):
ABCB1, ABCG2, ALB, CYP1A1, CYP2C19, CYP2C9, CYP2D6, CYP3A4, CYP3A5, EGFR, ORM1
